# pulmonary fibrosis and/or bone marrow failure, telomere-related

Organism: Homo sapiens
Source: GenCC gene-disease validity submissions

Genes (1):
- ZCCHC8 (zinc finger CCHC-type containing 8): strong (autosomal dominant, PanelApp Australia) PMID:31488579

Identifier: MONDO:0000148
